Organism: Mus musculus
Source: miEAA, miRPathDB GO Molecular function mature

microRNAs (3):
mmu-miR-1a-3p, mmu-miR-206-3p, mmu-miR-222-3p

microRNA set: phosphatidylinositol phosphate binding
